GO term: protein localization to ciliary transition zone
Species: Canis lupus familiaris
Database: Gene Ontology annotations
Description: A process in which a protein is transported to, or maintained in, a location within a ciliary transition zone.
Identifier: GO:1904491
Synonyms: protein localisation in ciliary transition zone; protein localisation to ciliary transition zone; protein localization in ciliary transition zone
Parent terms: is a protein localization to cilium
Child terms with annotated genes: protein localization to photoreceptor connecting cilium (1)
Aspect: biological process
Evidence codes: IBA biological aspect of ancestor; IEA electronic annotation

Genes annotated directly (3):
- MAPK15 (mitogen-activated protein kinase 15): involved in, IEA
- A0A8I3PRD2: involved in, IEA
- A0A8I3PWR9: involved in, IEA

Genes annotated directly: involved in, IBA; IEA (4):
CC2D2A, NPHP4, TCTN1, TMEM107

Further genes annotated to more specific terms (1):
SPATA7
